Organism: Homo sapiens
Source: Harmonizome dataset HMDB Metabolites of Enzymes
Set type: metabolite
Association: protein-metabolite associations by manual literature curation
Measurement: association by literature curation

Genes (26):
APOC2, CEL, CES1, DGAT1, DGAT2, GPAT3, LIPC, LIPE, LIPF, LIPG, LPL, MGLL, MOGAT1, MOGAT2, MOGAT3, MTTP, P4HB, PLB1, PLIN4, PNLIP, PNLIPRP1, PNLIPRP2, PNLIPRP3, PNPLA2, PNPLA3,
PNPLA4

Gene set: TG(18:1(9Z)/18:1(11Z)/18:2(9Z,12Z))[iso6]
Link: http://www.hmdb.ca/metabolites/HMDB10458
